PMC9176118-JHA2-3-184-s001.docx-0-ABL1 ABL1
Homo sapiens, Enrichr library Rummagene kinases

Study: PMC9176118
Set type: gene sets mined from supplementary tables of open-access papers
Resource: https://rummagene.com/

Genes (14):
- BLM (BLM RecQ like helicase)
- BCOR (BCL6 corepressor)
- ASXL2 (ASXL transcriptional regulator 2)
- BCL6 (BCL6 transcription repressor)
- BIRC3 (baculoviral IAP repeat containing 3)
- ASXL1 (ASXL transcriptional regulator 1)
- BRCA1 (BRCA1 DNA repair associated)
- ADA (adenosine deaminase)
- BCORL1 (BCL6 corepressor like 1)
- ANKRD26 (ankyrin repeat domain 26)
- BRAF (B-Raf proto-oncogene, serine/threonine kinase)
- ATM (ATM serine/threonine kinase)
- BCR (BCR activator of RhoGEF and GTPase)
- ATRX (ATRX chromatin remodeler)
